Organism: Mus musculus
Source: miEAA, miRBase Seed family mature

microRNAs (1):
mmu-miR-6994-3p

microRNA set: ACGAUCU
